Organism: Homo sapiens
Source: Harmonizome dataset GeneSigDB Published Gene Signatures
Set type: PubMedID
Association: gene-PubMedID associations by PubMedID of publication reporting gene signature
Measurement: association by data aggregation

Genes (9):
- SLC39A6 (solute carrier family 39 member 6)
- CD44 (CD44 molecule (IN blood group))
- CYB5A (cytochrome b5 type A)
- RRM1 (ribonucleotide reductase catalytic subunit M1)
- LGALS1 (galectin 1)
- S100A10 (S100 calcium binding protein A10)
- ENO1 (enolase 1)
- TOX3 (TOX high mobility group box family member 3)
- HLA-G (major histocompatibility complex, class I, G)

Set: 20179162-Table2b
Study: PMID:20179162
Link: http://genesigdb.org/genesigdb/signaturedetail.jsp?signatureId=20179162-Table2b
